forelimb digit 3 epidermis
Mus musculus, Alliance of Genome Resources curated wild-type expression

Identifier: EMAPA:18079
Parent terms: part of forelimb digit 3 skin; part of forelimb digit epidermis
Aspect: anatomical structure

Genes expressed here (1):
- Daam2 (dishevelled associated activator of morphogenesis 2): (TS22, RNA in situ) PMID:15533824
